Organism: Rattus norvegicus
Source: Rat Genome Database Pathway Ontology annotations
Evidence codes: TAS traceable author statement

Genes annotated directly (1):
- Lman1 (lectin, mannose-binding, 1): TAS PMID:12517452

Further genes annotated to more specific terms (152):
Amfr, Atf4, Atf6, Atf6b, Atxn3, Bag1, Bag2, Bak1, Bax, Bcap31, Bcl2, Calr, Canx, Capn1, Capn2, Casp12, Ckap4, Cryaa, Cryab, Cul1, Dad1, Ddit3, Ddost, Derl1, Derl3,
Dnaja1, Dnaja2, Dnajb1, Dnajb11, Dnajb12, Dnajb2, Dnajc10, Dnajc3, Dnajc5, Dnajc5b, Dnajc5g, Edem1, Edem2, Edem3, Eif2ak1, Eif2ak2, Eif2ak3, Eif2ak4, Eif2s1, Erlec1, Ern1, Ero1a, Ero1b, Erp29, Fbxo2,
Fbxo6, Ganab, Herpud1, Hsp90aa1, Hsp90ab1, Hsp90b1, Hspa1a, Hspa1b, Hspa1l, Hspa2, Hspa4l, Hspa5, Hspa8, Hspbp1, Hsph1, Hyou1, Lman1l, Lman2, Man1a1, Man1a2, Man1b1, Man1c1, Map2k7, Mapk10, Mapk8,
Mapk9, Marchf6, Mbtps1, Mbtps2, Nfe2l2, Ngly1, Nploc4, Nsfl1c, Os9, P4hb, Pdia3, Pdia4, Pdia6, Plaa, Ppp1r15a, Preb, Prkcsh, Prkn, Rad23a, Rad23b, Rbx1, Rnf5, Rpn1, Rpn2, Rrbp1,
Sar1a, Sar1b, Sec13, Sec23a, Sec24a, Sec24b, Sec24c, Sec31a, Sec31b, Sec61a1, Sec61a2, Sec61b, Sec61g, Sec62, Sec63, Sel1l, Sil1, Skp1, Ssr1, Ssr2, Ssr3, Ssr4, Stt3a, Stt3b, Stub1,
Syvn1, Traf2, Tram1, Tusc3, Ube2d1, Ube2d2, Ube2d2b, Ube2d3, Ube2e2, Ube2e3, Ube2g1, Ube2g2, Ube2j1, Ube2j2, Ube4b, Ubqln1, Ubqln2, Ubqln3, Ubqln4, Ubqlnl, Ubxn6, Ufd1, Uggt1, Vcp, Wfs1,
Xbp1, Yod1

Pathway: protein secretory pathway
The secretory pathway is the route by which secreted proteins travel from sites of biosynthesis and folding, modification and sorting, to their final destinations. It involves ER insertion where folding and quality control of folding take place, move to Golgi and trans-Golgi Network (TGN) where sorting and final modifications take place, exit from Golgi and vesicular transport and delivery to plasma membrane and extracellular space or the endosomal system via constitutive or regulated exocytosis.
Identifier: PW:0000280
Parent terms: is a pathway pertinent to protein folding, sorting, modification, translocation and degradation
Child terms with annotated genes: Endoplasmic Reticulum-associated degradation pathway (153)
